Organism: Drosophila melanogaster
Source: Alliance of Genome Resources disease annotations
Evidence codes: IEA electronic annotation

Associated genes (2):
- fs(1)h (female sterile (1) homeotic): implicated via orthology, IEA based on BRD2 (Hsa)
- tbrd-1 (testis-specifically expressed bromodomain containing protein-1): implicated via orthology, IEA based on BRD2 (Hsa)

Further genes annotated to more specific terms (13):
Cpes, Ercc1, Fit1, Fit2, hay, mei-9, mus201, pic, PolH, Tfb5, Xpac, Xpc, Xpd

Disease: photosensitivity disease
Abnormal responses to sunlight or artificial light due to extreme reactivity of light-absorbing molecules in tissues. It refers almost exclusively to skin photosensitivity, including sunburn, reactions due to repeated prolonged exposure in the absence of photosensitizing factors, and reactions requiring photosensitizing factors such as photosensitizing agents and certain diseases. With restricted reference to skin tissue, it does not include photosensitivity of the eye to light, as in photophobia or photosensitive epilepsy.
Identifier: DOID:3159
Synonyms: actinic dermatitis; Actinic Reticuloid Syndrome; Actinic Reticuloid Syndromes; Chronic Actinic Dermatitis; Photodermatitis; Photosensitivity Disorder
Parent terms: is a dermatitis; is a skin disease
Child terms with annotated genes: xeroderma pigmentosum (9); photosensitive epilepsy (1); Kindler syndrome (2); photosensitive trichothiodystrophy (3)
